Organism: Homo sapiens
Source: Gene Ontology annotations
Aspect: biological process
Evidence codes: ISS sequence or structural similarity

Genes annotated directly (1):
- NLGN1 (neuroligin 1): involved in, ISS

GO term: cytoskeletal matrix organization at active zone
The assembly and arrangement of cytomatrix proteins to form complexes in the cell cortex beneath the active zone, i.e. just beneath the presynaptic plasma membrane.
Identifier: GO:0048789
Synonyms: cytoskeletal matrix organisation at active zone
Parent terms: is a cortical cytoskeleton organization
